Organism: Saccharomyces cerevisiae S288C
Source: Alliance of Genome Resources disease annotations
Further genes annotated only to more specific terms: 564
Evidence codes: IEA electronic annotation; IMP mutant phenotype; ISS sequence or structural similarity

Associated genes (72):
- PRE2 (proteasome core particle subunit beta 5): implicated via orthology, IEA based on Prosβ5 (Dme)
- PRE7 (proteasome core particle subunit beta 6): implicated via orthology, IEA based on Prosβ6 (Dme)
- MTM1 (Mtm1p): implicated via orthology, IEA based on Shawn (Dme)
- SIS1 (type II HSP40 co-chaperone SIS1): implicated via orthology, IEA based on DNAJB1 (Hsa), DnaJ-1 (Dme)
- SOA1 (Soa1p): implicated via orthology, IEA based on VGlut1 (Dme)
- SNF4 (AMP-activated serine/threonine-protein kinase regulatory subunit SNF4): implicated via orthology, IEA based on SNF4Aγ (Dme)
- YTA12 (m-AAA protease subunit YTA12): implicated via orthology, IEA based on Afg3l2 (Dme)
- SKP1 (SCF ubiquitin ligase subunit SKP1): implicated via orthology, IEA based on SkpA (Dme)
- NPL4 (nuclear protein localization protein 4): implicated via orthology, IEA based on Npl4 (Dme)
- IKS1 (protein kinase IKS1): implicated via orthology, IEA based on EIF2AK2 (Hsa)
- SCS2 (phosphatidylinositol-binding protein SCS2): implicated via orthology, IEA based on Vap33 (Dme)
- HSF1 (stress-responsive transcription factor HSF1): implicated via orthology, IEA based on hsf-1 (Cel)
- CCS1 (copper chaperone CCS1): implicated, IMP PMID:30038027; ISS based on CCS (Hsa) PMID:30038027
- RPN1 (proteasome regulatory particle base subunit RPN1): implicated via orthology, IEA based on Rpn1 (Dme)
- HRR25 (serine/threonine protein kinase HRR25): implicated, ISS based on CSNK1D (Hsa) PMID:25860149
- CDC48 (AAA family ATPase CDC48): implicated via orthology, IEA based on TER94 (Dme)
- CTA1 (catalase A): marker via orthology, IEA based on Cat (Rno)
- OSI1 (Osi1p): implicated via orthology, IEA based on sni (Dme)
- POR1 (porin POR1): implicated via orthology, IEA based on porin (Dme)
- PRE10 (proteasome core particle subunit alpha 7): implicated via orthology, IEA based on Prosα7 (Dme)
- DAL5 (allantoate permease): implicated via orthology, IEA based on VGlut1 (Dme)
- YLH47 (Ylh47p): implicated via orthology, IEA based on LETM1 (Hsa)
- SDH1 (succinate dehydrogenase flavoprotein subunit SDH1): implicated, IMP PMID:28724664; ISS based on SDHA (Hsa) PMID:28724664
- CAB2 (phosphopantothenate--cysteine ligase CAB2): implicated via orthology, IEA based on Ppcs (Dme)
- RPN8 (proteasome regulatory particle lid subunit RPN8): implicated via orthology, IEA based on Rpn8 (Dme)
- SCO2 (putative thioredoxin peroxidase SCO2): implicated via orthology, IEA based on Scox (Dme)
- ACO1 (aconitate hydratase ACO1): implicated, ISS based on ACO2 (Hsa) PMID:25351951
- ATG7 (Atg7p): marker via orthology, IEA based on Atg7 (Rno)
- AAT1 (aspartate transaminase AAT1): marker via orthology, IEA based on Got2 (Rno)
- RPN7 (proteasome regulatory particle lid subunit RPN7): implicated via orthology, IEA based on Rpn7 (Dme)
- PUP2 (proteasome core particle subunit alpha 5): implicated via orthology, IEA based on Prosα5 (Dme)
- CTR86 (Ctr86p): implicated via orthology, IEA based on ATXN10 (Hsa)
- GEM1 (ERMES complex Ca(2+)-binding regulatory GTPase GEM1): implicated via orthology, IEA based on Miro (Dme)
- UFD1 (polyubiquitin-binding protein UFD1): implicated via orthology, IEA based on Ufd1 (Dme)
- RLM1 (Rlm1p): implicated via orthology, IEA based on Mef2 (Dme)
- ARC1 (Arc1p): marker via orthology, IEA based on Aimp1 (Rno)
- CTT1 (catalase T): marker via orthology, IEA based on Cat (Rno)
- RHO1 (Rho family GTPase RHO1): implicated via orthology, IEA based on Rho1 (Dme)
- SGF73 (deubiquitination module subunit SGF73): implicated via orthology, IEA based on ATXN7 (Hsa)
- FIG4 (phosphatidylinositol-3,5-bisphosphate 5-phosphatase): implicated via orthology, IEA based on FIG4 (Dme)
- TPI1 (triose-phosphate isomerase TPI1): implicated via orthology, IEA based on Tpi (Dme)
- PHR1 (deoxyribodipyrimidine photo-lyase PHR1): implicated via orthology, IEA based on cry (Dme)
- DYN1 (dynein heavy chain): implicated via orthology, IEA based on Dhc64C (Dme)
- MSM1 (methionine--tRNA ligase MSM1): implicated via orthology, IEA based on MetRS-m (Dme)
- BUD2 (GTPase-activating protein BUD2): implicated via orthology, IEA based on vap (Dme)
- CUE5 (ubiquitin-binding protein CUE5): implicated, ISS based on TOLLIP (Hsa) PMID:25042851
- YDL085C-A (uncharacterized protein): implicated, ISS based on SERF1A (Hsa) PMID:35713792
- GOS1 (Gos1p): implicated via orthology, IEA based on Gos28 (Dme)
- UBR1 (E3 ubiquitin-protein ligase UBR1): implicated, IMP PMID:30940687; ISS based on UBR1 (Hsa) PMID:30940687
- RPT3 (proteasome regulatory particle base subunit RPT3): implicated via orthology, IEA based on Rpt3 (Dme)
- SCO1 (Cu-binding protein SCO1): implicated via orthology, IEA based on Scox (Dme)
- TOM40 (TOM complex pore protein TOM40): implicated via orthology, IEA based on Tom40 (Dme)
- POR2 (putative porin POR2): implicated via orthology, IEA based on porin (Dme)
- RIM11 (serine/threonine protein kinase RIM11): implicated via orthology, IEA based on sgg (Dme)
- SCS22 (phospholipid metabolism-regulating protein SCS22): implicated via orthology, IEA based on Vap33 (Dme)
- DSK2 (ubiquitin domain-containing protein DSK2): implicated via orthology, IEA based on UBQLN1 (Hsa), Ubqn (Dme)
- NTE1 (lysophospholipase): implicated via orthology, IEA based on sws (Dme)
- TNA1 (Tna1p): implicated via orthology, IEA based on VGlut1 (Dme)
- NMA2 (nicotinamide-nucleotide adenylyltransferase NMA2): implicated via orthology, IEA based on Nmnat (Dme)
- SMP1 (Smp1p): implicated via orthology, IEA based on Mef2 (Dme)
- RPT2 (proteasome regulatory particle base subunit RPT2): implicated via orthology, IEA based on Rpt2 (Dme)
- SSE1 (adenyl-nucleotide exchange factor SSE1): implicated via orthology, IEA based on HSPA4L (Hsa), Hsp110 (Dme)
- PKC1 (protein kinase C): implicated via orthology, IEA based on pkc-2 (Cel)
- SSE2 (adenyl-nucleotide exchange factor SSE2): implicated via orthology, IEA based on HSPA4L (Hsa), Hsp110 (Dme)
- AFG3 (AAA family ATPase AFG3): implicated via orthology, IEA based on Afg3l2 (Dme)
- NMA1 (nicotinamide-nucleotide adenylyltransferase NMA1): implicated via orthology, IEA based on Nmnat (Dme)
- TEL1 (DNA-binding protein kinase TEL1): implicated via orthology, IEA based on tefu (Dme)
- CDC12 (septin CDC12): implicated via orthology, IEA based on Septin4 (Dme)
- MDM38 (ribosome-binding protein MDM38): implicated via orthology, IEA based on LETM1 (Hsa)
- THI73 (Thi73p): implicated via orthology, IEA based on VGlut1 (Dme)
- SPT15 (TATA-binding protein): implicated via orthology, IEA based on Tbp (Dme)
- MRK1 (putative serine/threonine protein kinase MRK1): implicated via orthology, IEA based on sgg (Dme)

Disease: neurodegenerative disease
A central nervous system disease that results in the progressive deterioration of function or structure of neurons.
Identifier: DOID:1289
Synonyms: central nervous system degenerative diseases; degenerative disease; Degenerative Neurologic Disease; degenerative neurologic diseases; Degenerative Neurologic Disorder; degenerative neurologic disorders
Parent terms: is a central nervous system disease; is a nervous system disease
Child terms with annotated genes: synucleinopathy (123); hereditary ataxia (71); pontocerebellar hypoplasia (21); childhood-onset neurodegeneration with brain atrophy (1); X-linked female-restricted neurodegenerative disorder with Parkinsonism and cognitive impairment (1); PEHO syndrome (1); neurodegeneration with brain iron accumulation (12); olivopontocerebellar atrophy (5); motor neuron disease (70); demyelinating disease (41); multiple system atrophy (8); prion disease (5); tauopathy (134); Nervous System Heredodegenerative Disorders (319); Nervous System Paraneoplastic Syndromes (2); TDP-43 Proteinopathies (54); primary cerebellar degeneration (82); eye degenerative disease (109)
